positive regulation of filamentous growth
Candida tropicalis MYA-3404, Gene Ontology annotations

Any process that increases the frequency, rate or extent of the process in which a multicellular organism or a group of unicellular organisms grow in a threadlike, filamentous shape.

Identifier: GO:0090033
Parent terms: is a regulation of filamentous growth; is a positive regulation of growth
Regulates: positively regulates filamentous growth
Child terms with annotated genes: positive regulation of filamentous growth of a population of unicellular organisms (94)
Aspect: biological process
Evidence codes: IEA electronic annotation

Genes annotated directly: acts upstream of or within, IEA (18):
- HIR1 (Hir1p)
- RER2 (ditrans,polycis-polyprenyl diphosphate synthase)
- HPC2 (Hpc2p)
- YAK1 (serine/threonine protein kinase)
- SSU81 (osmosensor)
- CTRG_01231 (epsin)
- MOB2 (Mob2p)
- CTRG_03439 (uncharacterized protein)
- CTRG_02339 (ditrans,polycis-polyprenyl diphosphate synthase)
- HAP5 (Hap5p)
- HRR25 (serine/threonine protein kinase)
- CTRG_03179 (uncharacterized protein)
- HGC1 (cyclin)
- CTRG_05983 (uncharacterized protein)
- CBK1 (serine/threonine protein kinase)
- CTRG_02406 (cyclin-dependent serine/threonine protein kinase)
- CTRG_05585 (uncharacterized protein)
- PKC1 (protein kinase C)

Further genes annotated to more specific terms (89):
- ACE2 (DNA-binding transcription factor)
- AFT2 (Aft2p)
- AHR1 (Zn(II)2Cys6 transcription factor AHR1)
- ASH1 (DNA-binding transcription repressor)
- BCR1 (transcription factor BCR1)
- BMH1 (14-3-3 family protein)
- BRG1 (GATA-type transcription factor BRG1)
- CCN1 (Ccn1p)
- CDC24 (Rho family guanine nucleotide exchange factor)
- CDC42 (Rho family GTPase)
- CDC5 (polo kinase)
- CEK1 (mitogen-activated serine/threonine-protein kinase)
- CHK1 (Chk1p)
- CLA4 (serine/threonine protein kinase)
- CPH1 (homeodomain family transcription factor)
- CPH2 (Cph2p)
- CRK1 (cyclin-dependent serine/threonine protein kinase)
- CRZ1 (DNA-binding transcription factor)
- CSH3 (Csh3p)
- CST20 (mitogen-activated protein kinase kinase kinase kinase)
- CTA4 (oleate-activated transcription factor)
- CTRG_00284 (glutathione S-transferase family protein)
- CTRG_00522 (chromatin-remodeling ATPase)
- CTRG_01548 (uncharacterized protein)
- CTRG_01992 (uncharacterized protein)
- CTRG_02226 (peroxiredoxin)
- CTRG_04279 (1-phosphatidylinositol 4-kinase)
- CYR1 (adenylate cyclase)
- ECM22 (Ecm22p)
- FGR15 (Fgr15p)
- FLO8 (Flo8p)
- GCN2 (serine/threonine-protein kinase)
- GCN4 (amino acid starvation-responsive transcription factor)
- GLE1 (nucleoporin)
- GPA2 (guanine nucleotide-binding protein subunit alpha)
- GPR1 (Gpr1p)
- GRF10 (Grf10p)
- HDA1 (histone deacetylase)
- HMO1 (Hmo1p)
- HMS1 (Hms1p)
- HST7 (mitogen-activated protein kinase kinase)
- ISW2 (DNA translocase)
- LYS14 (Lys14p)
- MAC1 (Mac1p)
- MCM1 (transcription factor)
- MDS3 (Mds3p)
- MKC1 (mitogen-activated serine/threonine-protein kinase)
- MSB2 (Msb2p)
- MSS11 (Mss11p)
- NDT80 (transcription factor)
- NGS1 (Ngs1p)
- NIK1 (Nik1p)
- OFI1 (Ofi1p)
- PDE1 (3',5'-cyclic-nucleotide phosphodiesterase PDE1)
- RAD53 (serine/threonine/tyrosine protein kinase)
- RAS1 (Ras family GTPase)
- RIM101 (alkaline-responsive transcriptional regulator)
- RIM20 (Rim20p)
- RIM8 (Rim8p)
- ROB1 (Zn(II)2Cys6 transcription factor ROB1)
- SCH9 (serine/threonine protein kinase)
- SEF1 (Sef1p)
- SFL2 (Sfl2p)
- SIT4 (type 2A-related serine/threonine-protein phosphatase)
- SKN7 (kinase-regulated stress-responsive transcription factor)
- SLN1 (Sln1p)
- SNF2 (SWI/SNF catalytic subunit)
- SNF5 (Snf5p)
- SPT6 (chromatin-remodeling histone chaperone)
- SRR1 (Srr1p)
- SRV2 (adenylate cyclase-binding protein)
- SSK1 (mitogen-activated protein kinase kinase kinase)
- STP1 (Stp1p)
- STP2 (Stp2p)
- SWI1 (Swi1p)
- TAC1 (Tac1p)
- TEA1 (Tea1p)
- TEC1 (transcription factor TEC1)
- TPK2 (cAMP-dependent protein kinase catalytic subunit)
- UME6 (Zn(II)2Cys6 transcription factor UME6)
- VPS11 (tethering complex subunit)
- WOR1 (transcription factor WOR1)
- ZCF10 (Zcf10p)
- ZCF27 (Zcf27p)
- ZCF29 (Zcf29p)
- ZCF3 (Zcf3p)
- ZCF30 (Zcf30p)
- ZCF31 (Zcf31p)
- ZCF5 (Zcf5p)
